modification-dependent protein binding
Bos taurus, Gene Ontology annotations

Binding to a protein upon post-translation modification of the target protein.

Identifier: GO:0140030
Parent terms: is a protein binding
Child terms with annotated genes: polyubiquitin modification-dependent protein binding (47); phosphorylation-dependent protein binding (9); glycosylation-dependent protein binding (1); acetylation-dependent protein binding (1); methylation-dependent protein binding (1); ADP-D-ribose modification-dependent protein binding (5)
Aspect: molecular function
Evidence codes: IEA electronic annotation

Genes annotated directly (1):
- MLLT3 (MLLT3 super elongation complex subunit): enables, IEA

Further genes annotated to more specific terms (64):
UBAC1 UBQLN3 IKBKE ABRAXAS2 MACROH2A1 FAAP20 SHARPIN UIMC1 ZFAND6 EP300 NPLOC4 CGAS RAD23B RNF168 ATRIP MINDY1 ZBTB1 UBQLN2 PARP10 RAD18 UBXN1 SOCS7 BAG6 TAB2 AFG2B
VCP OPTN SPRTN PELI2 PLCG2 HDAC6 APLF TNIP2 TAB3 UBL7 IKBKG ZRANB3 ASCC2 EPS15 BRCC3 L3MBTL3 UBQLN1 WDR81 RNF31 UFD1 NBN LYN SOCS2 VAV1 UBQLN4
OS9 ANK2 MINDY2 ABRAXAS1 YWHAG PSMD4 RNF169 RAD23A CHD1L ZRANB1 UBQLNL BABAM2 A0A3Q1LND7 PARP2
